Organism: Homo sapiens
Source: MSigDB 2026.2.Hs, GO biological process

Members (5):
HHATL, NMT1, NMT2, PPM1A, PPM1B

Gene list: GOBP_N_TERMINAL_PROTEIN_LIPIDATION
N-terminal protein lipidation
Exact source: GO:0006498
